# BL5491 (RAD23B)

Organism: Homo sapiens
Source: Harmonizome dataset NURSA Protein Complexes
Set type: protein complex
Association: protein-protein complex associations by identification of protein in complex recovered using IP-MS
Measurement: protein complex by immuno-precipitation followed by mass spectrometry

Genes (84):
- HSP90AB1 (heat shock protein 90 alpha family class B member 1)
- PSMD6 (proteasome 26S subunit, non-ATPase 6)
- PSMC6 (proteasome 26S subunit, ATPase 6)
- PURB (purine rich element binding protein B)
- RPA1 (replication protein A1)
- DDX19A (DEAD-box helicase 19A)
- GTF2I (general transcription factor IIi)
- EEF1A2 (eukaryotic translation elongation factor 1 alpha 2)
- HSPA1B (heat shock protein family A (Hsp70) member 1B)
- RUVBL1 (RuvB like AAA ATPase 1)
- COQ10B (coenzyme Q10B)
- SETD7 (SET domain containing 7, histone lysine methyltransferase)
- XIAP (X-linked inhibitor of apoptosis)
- UBQLN4 (ubiquilin 4)
- RPRD1A (regulation of nuclear pre-mRNA domain containing 1A)
- XRCC5 (X-ray repair cross complementing 5)
- RBBP7 (RB binding protein 7, chromatin remodeling factor)
- TUBA3E (tubulin alpha 3e)
- PAXX (PAXX non-homologous end joining factor)
- PCBP1 (poly(rC) binding protein 1)
- U2AF1 (U2 small nuclear RNA auxiliary factor 1)
- PRKDC (protein kinase, DNA-activated, catalytic subunit)
- MAD1L1 (mitotic arrest deficient 1 like 1)
- TARDBP (TAR DNA binding protein)
- PSMD12 (proteasome 26S subunit, non-ATPase 12)
- EEF1A1 (eukaryotic translation elongation factor 1 alpha 1)
- XRCC1 (X-ray repair cross complementing 1)
- TOP2A (DNA topoisomerase II alpha)
- VCP (valosin containing protein)
- HSPA5 (heat shock protein family A (Hsp70) member 5)
- TOP2B (DNA topoisomerase II beta)
- NUMA1 (nuclear mitotic apparatus protein 1)
- RPS3 (ribosomal protein S3)
- ACTG2 (actin gamma 2, smooth muscle)
- PCBP3 (poly(rC) binding protein 3)
- GCN1 (GCN1 activator of EIF2AK4)
- PSMD3 (proteasome 26S subunit, non-ATPase 3)
- XRCC4 (X-ray repair cross complementing 4)
- PCBP2 (poly(rC) binding protein 2)
- USP25 (ubiquitin specific peptidase 25)
- HNRNPK (heterogeneous nuclear ribonucleoprotein K)
- XRCC6 (X-ray repair cross complementing 6)
- EEF1G (eukaryotic translation elongation factor 1 gamma)
- SMARCE1 (SWI/SNF related BAF chromatin remodeling complex subunit E1)
- EXOSC6 (exosome component 6)
- NGLY1 (N-glycanase 1)
- IL22 (interleukin 22)
- PSMD7 (proteasome 26S subunit, non-ATPase 7)
- PPP2R2C (protein phosphatase 2 regulatory subunit Bgamma)
- RPL8 (ribosomal protein L8)
- DSP (desmoplakin)
- PSMD1 (proteasome 26S subunit, non-ATPase 1)
- TRIP13 (thyroid hormone receptor interactor 13)
- TUBB6 (tubulin beta 6 class V)
- RPS8 (ribosomal protein S8)
- TUBB2A (tubulin beta 2A class IIa)
- RPS4Y1 (ribosomal protein S4 Y-linked 1)
- HSPA6 (heat shock protein family A (Hsp70) member 6)
- RFC5 (replication factor C subunit 5)
- RUVBL2 (RuvB like AAA ATPase 2)
- HMBOX1 (homeobox containing 1)
- RPS3A (ribosomal protein S3A)
- PUF60 (poly(U) binding splicing factor 60)
- EIF4A2 (eukaryotic translation initiation factor 4A2)
- CTSA (cathepsin A)
- XPC (XPC complex subunit, DNA damage recognition and repair factor)
- PARP1 (poly(ADP-ribose) polymerase 1)
- API5 (apoptosis inhibitor 5)
- HNRNPU (heterogeneous nuclear ribonucleoprotein U)
- RAD23B (RAD23 nucleotide excision repair protein B)
- CCDC51 (coiled-coil domain containing 51)
- LOC441086
- HSPA8 (heat shock protein family A (Hsp70) member 8)
- PSMD14 (proteasome 26S subunit, non-ATPase 14)
- CPD (carboxypeptidase D)
- HSPA2 (heat shock protein family A (Hsp70) member 2)
- TUBB (tubulin beta class I)
- DHPS (deoxyhypusine synthase)
- HLTF (helicase like transcription factor)
- UBA52 (ubiquitin A-52 residue ribosomal protein fusion product 1)
- KATNAL2 (katanin catalytic subunit A1 like 2)
- TUBB4B (tubulin beta 4B class IVb)
- TUBA1C (tubulin alpha 1c)
- DDX39A (DExD-box helicase 39A)
